# ZNF322 (zinc finger protein 322)

Organism: Homo sapiens
Source: ChEA3 tissue library, endocrine glands
Content: genes co-expressed with the factor in samples of this tissue

Co-expressed genes (300):
ZNF550, GS1-259H13.13, ANKFN1, TSTD3P, ATG9B, ST7, RP11-451G4.2, GHRL, RP11-295P9.13, BMS1P4, RP11-146B14.1, PDZK1, HAPSTR1, RP11-15H20.8, BMS1P7, AC005779.2, CD99P1, ZBTB32, KIZ, COCH, PPP1R2, RP11-574K11.31, OR2C3, YTHDF3, ALX3,
PDPK2P, RP11-106M3.2, MAFA, GUCY2C, VPS11, ADAM20P1, VXN, ACOT6, RP11-794P6.2, MRPL35P3, CTD-2547E10.6, ZNF705A, PLGLB2, INHCAP, RPSAP41, BMS1P3, ADAM7, GAPDHS, BP-2171C21.2, RP11-382B18.5, RNY4P13, RP11-403I13.4, MIPEPP3, PARGP1, DDN,
CH17-472G23.1, ENPP7P4, RP11-303G3.6, RP5-937E21.8, ANKRD62P1, ULK4P2, PPP1R2B, C16orf82, ZNF512, SLC25A24P1, DEFB109D, CXorf51B, XX-FW81066F1.2, RP11-495P10.10, HCG27, RP11-322N21.2, RP1-172N19.1, FAM236A, DEFB109B, XXBAC-BPG32J3.20, MCHR2, ZNF705EP, RP11-23J9.6, AC096579.13, TSSK1B,
RP11-402G3.3, MMP12, PGBD4P3, RP11-369J21.13, DEFB109A, CTD-2666L21.1, CDR1, RNF2P1, PPP1R2P1, TP53TG3, NBPF5P, RP11-73B2.6, TUBA3C, RP3-465N24.5, CALML3, RP11-84A14.6, PRIM2, TRBV27, CCDC179, RPS21P4, AC098826.5, TSSK2, ZNF518A, TDH, RP11-903H12.5,
HSFY2, SCAMP1, ATE1OSP, ULK4P1, RP11-104H15.12, ANTXRLP1, PRSS51, RP11-204M4.2, PRB3, ENPP7P1, LDC1P, UGT2B17, AF011889.5, RNASE11, RP11-15B24.3, CATSPERZ, PARP4P3, RP11-402G3.5, ENPP7P3, RP11-343C2.7, RP5-905H7.10, CAPN3, BMS1P21, AC092835.2, RP11-249L12.1,
SAA2-SAA4, RP11-213G2.1, IGHE, RP11-262H14.11, AC010547.9, RP11-266K4.1, JRK, MICE, ADAM5, ALG1L2, SYNM, RP11-141C7.2, TEX21P, CLDN34, CTD-2313N18.7, RPL23AP1, TRGV2, H3-4, AC007875.2, CTD-2285G11.1, MRLN, RP11-611O2.3, SPINK7, RP11-403F21.4, RP11-645C24.4,
MT1X, TUBA3D, GREP1, CYP4F25P, TEX12, CFAP99, RP11-141C7.5, RP11-113D6.10, RP11-23J9.7, RP11-206L10.8, ANTXRL, RP11-96L14.8, BP-2189O9.2, CCDC150P1, RP11-508N22.9, RP13-33H18.1, TPTE2P1, TRGV3, RP11-322E11.6, IDI2, IFNG, DCAF8L2, KIAA0040, PFN1P6, ANKRD18DP,
AC009120.3, RBBP4P2, ACMSD, ZNF761, ZCCHC18, RP11-55J15.2, TRPC5OS, MED28P7, CREB1, IFITM4P, STRIP1, LA16C-306E5.2, OR6E1P, CFAP47, OR10R3P, GARIN4, RP11-248C1.3, MGAM2, OR10R2, PPP1R2P2, SEC22B, CDIPTOSP, FAM91A3P, OFD1P6Y, PLGLB1,
CSPG4P11, AC090958.5, NBPF4, RP11-119D9.4, CASP8AP2, REP15, CST13P, RP11-551L14.8, H3P4, C16orf46, RP11-702H23.2, RP11-368M16.7, KLRA1P, PTCHD3P1, TAOK1, RP11-27I1.4, FXYD6-FXYD2, AC213203.1, PLA2G15, SUGT1P3, FAM91A1, RP11-274B21.2, RPS4XP16, STAC3, ACSM5P1,
XXBAC-BPG181B23.6, SMURF2P1, RP1-37E16.12, NKAPP1, MAL2, SSPN, RP11-123K3.4, AC007272.3, LY6L, PDZK1P1, ADIPOQ, ZNF267, AC023908.1, PARG, KCNN3, RNASE4, C1QTNF9, RP11-815J4.6, RP11-1223D19.2, H2BC1, DEFB131A, TMEM202, TTC36, RP11-392E22.5, PFN1P4,
CLEC12B, IL21, RP11-453E17.3, AC131097.4, KCNJ10, LMAN1L, RP11-236F9.2, MBL1P, PRM2, ADGRG3, C1QTNF9B, RNASE2, RP11-1023L17.1, POLDIP2, CMTM2, RP11-77K12.5, ATXN3L, UCHL3, GRIP2, PFN1P3, LBX1, GFER, TMED11P, RP11-50E11.2, C5orf67,
AL450992.6, ZNF337, SUGT1, XX-CR54.1, AC027682.1, TTC4P1, SPEM1, C20orf204, ULK4P3, RP11-157L3.6, RP11-131M6.1, RP13-210D15.4, CTD-2134P3.2, NUDT3, FRG2KP, RP11-403P17.5, DNAJB8, CSNK1G1, ADAD2, RP11-407P15.1, MGAM, PCBP2, RBMY1A1, RPSAP65, ZC3H10
